hsa-miR-3620-3p
Homo sapiens, DIANA-TarBase v9

Targets supported by CLASH (1):
- ANO6 (anoctamin 6)

Targets supported by CLASH, PAR-CLIP (1):
- UTP3 (UTP3 small subunit processome component)

Targets supported by HITS-CLIP (14):
- LLGL1 (LLGL scribble cell polarity complex component 1)
- MFSD6 (major facilitator superfamily domain containing 6)
- CEP135 (centrosomal protein 135)
- YWHAE (tyrosine 3-monooxygenase/tryptophan 5-monooxygenase activation protein epsilon)
- PAFAH1B1 (platelet activating factor acetylhydrolase 1b regulatory subunit 1)
- CBLL1 (Cbl proto-oncogene like 1)
- COL4A1 (collagen type IV alpha 1 chain)
- CAPRIN1 (cell cycle associated protein 1)
- CHCHD2 (coiled-coil-helix-coiled-coil-helix domain containing 2)
- RTN4RL1 (reticulon 4 receptor like 1)
- SCD (stearoyl-CoA desaturase)
- BACH2 (BACH transcriptional regulator 2)
- ARRDC3 (arrestin domain containing 3)
- MAP1B (microtubule associated protein 1B)

Targets supported by PAR-CLIP (129):
- CTNNB1 (catenin beta 1)
- OS9 (OS9 endoplasmic reticulum lectin)
- XIAP (X-linked inhibitor of apoptosis)
- RCC1 (regulator of chromosome condensation 1)
- FNBP1L (formin binding protein 1 like)
- PABPC3 (poly(A) binding protein cytoplasmic 3)
- MMP14 (matrix metallopeptidase 14)
- POLR2A (RNA polymerase II subunit A)
- CREBBP (CREB binding lysine acetyltransferase)
- GATAD2A (GATA zinc finger domain containing 2A)
- DNAJC5 (DnaJ heat shock protein family (Hsp40) member C5)
- PIGW (phosphatidylinositol glycan anchor biosynthesis class W)
- HOXA3 (homeobox A3)
- ANKRD17 (ankyrin repeat domain 17)
- MYH9 (myosin heavy chain 9)
- QKI (QKI, KH domain containing RNA binding)
- EIF5AL1 (eukaryotic translation initiation factor 5A like 1)
- NRIP1 (nuclear receptor interacting protein 1)
- KMT2A (lysine methyltransferase 2A)
- YJU2 (YJU2 splicing factor homolog)
- EPHA2 (EPH receptor A2)
- CLTB (clathrin light chain B)
- SRRT (serrate, RNA effector molecule)
- EIPR1 (EARP complex and GARP complex interacting protein 1)
- ATP2B1 (ATPase plasma membrane Ca2+ transporting 1)
- UBA1 (ubiquitin like modifier activating enzyme 1)
- PKM (pyruvate kinase M1/2)
- PTPRF (protein tyrosine phosphatase receptor type F)
- ATXN2L (ataxin 2 like)
- TMEM123 (transmembrane protein 123)
- E2F7 (E2F transcription factor 7)
- SERBP1 (SERPINE1 mRNA binding protein 1)
- EEF2 (eukaryotic translation elongation factor 2)
- HDGF (heparin binding growth factor)
- ANKRD11 (ankyrin repeat domain 11)
- DYNC1H1 (dynein cytoplasmic 1 heavy chain 1)
- TRIB1 (tribbles pseudokinase 1)
- SRSF6 (serine and arginine rich splicing factor 6)
- FBRSL1 (fibrosin like 1)
- AP1B1 (adaptor related protein complex 1 subunit beta 1)
- CDKN2D (cyclin dependent kinase inhibitor 2D)
- SLCO4A1 (solute carrier organic anion transporter family member 4A1)
- PABPN1 (poly(A) binding protein nuclear 1)
- KDELR2 (KDEL endoplasmic reticulum protein retention receptor 2)
- SENP1 (SUMO specific peptidase 1)
- RPS21 (ribosomal protein S21)
- ACVR1B (activin A receptor type 1B)
- CLTC (clathrin heavy chain)
- RAB7A (RAB7A, member RAS oncogene family)
- RPL9 (ribosomal protein L9)
- MTPN (myotrophin)
- PRDX5 (peroxiredoxin 5)
- EIF1 (eukaryotic translation initiation factor 1)
- CLIC1 (CLIC family member 1)
- SEMA7A (semaphorin 7A (JohnMiltonHagen blood group))
- BTG1 (BTG anti-proliferation factor 1)
- SERF2 (small EDRK-rich factor 2)
- MTDH (metadherin)
- PHF3 (PHD finger protein 3)
- STRIP1 (striatin interacting protein 1)
- NFE2L1 (NFE2 like bZIP transcription factor 1)
- RNF213 (ring finger protein 213)
- AP1G1 (adaptor related protein complex 1 subunit gamma 1)
- CSDE1 (cold shock domain containing E1)
- UPF1 (UPF1 RNA helicase and ATPase)
- PDS5B (PDS5 cohesin associated factor B)
- IER3 (immediate early response 3)
- PRRC2C (proline rich coiled-coil 2C)
- TPRKB (TP53RK binding protein)
- OAZ2 (ornithine decarboxylase antizyme 2)
- LRRC59 (leucine rich repeat containing 59)
- FBXO42 (F-box protein 42)
- AXL (AXL receptor tyrosine kinase)
- SLC39A1 (solute carrier family 39 member 1)
- HNRNPUL1 (heterogeneous nuclear ribonucleoprotein U like 1)
- TMED9 (transmembrane p24 trafficking protein 9)
- SAV1 (salvador family WW domain containing protein 1)
- RPL24 (ribosomal protein L24)
- CIZ1 (CDKN1A interacting zinc finger protein 1)
- STC2 (stanniocalcin 2)
- MOB1A (MOB kinase activator 1A)
- G6PD (glucose-6-phosphate dehydrogenase)
- FKBP10 (FKBP prolyl isomerase 10)
- HYPK (huntingtin interacting protein K)
- SLC41A1 (solute carrier family 41 member 1)
- MIDN (midnolin)
- SDF2L1 (stromal cell derived factor 2 like 1)
- MYBL2 (MYB proto-oncogene like 2)
- ATP1A1 (ATPase Na+/K+ transporting subunit alpha 1)
- TNRC6B (trinucleotide repeat containing adaptor 6B)
- PRRC2A (proline rich coiled-coil 2A)
- FLNB (filamin B)
- EIF2AK2 (eukaryotic translation initiation factor 2 alpha kinase 2)
- FLNA (filamin A)
- MLEC (malectin)
- SSH2 (slingshot protein phosphatase 2)
- PABPC1 (poly(A) binding protein cytoplasmic 1)
- MAL2 (mal, T cell differentiation protein 2)
- INPPL1 (inositol polyphosphate phosphatase like 1)
- MYL12B (myosin light chain 12B)
- SZRD1 (SUZ RNA binding domain containing 1)
- PTPMT1 (protein tyrosine phosphatase mitochondrial 1)
- TAP2 (transporter 2, ATP binding cassette subfamily B member)
- BDP1 (BDP1 general transcription factor IIIB subunit)
- HCLS1 (hematopoietic cell-specific Lyn substrate 1)
- SLC61A1 (solute carrier family 61 member 1)
- RAP2A (RAP2A, member of RAS oncogene family)
- BCL9 (BCL9 transcription coactivator)
- NOMO3 (NODAL modulator 3)
- LAMB3 (laminin subunit beta 3)
- NCAPD2 (non-SMC condensin I complex subunit D2)
- BBX (BBX high mobility group box domain containing)
- ILF3 (interleukin enhancer binding factor 3)
- GIGYF1 (GRB10 interacting GYF protein 1)
- TNS3 (tensin 3)
- TUBGCP3 (tubulin gamma complex component 3)
- HIPK1 (homeodomain interacting protein kinase 1)
- EID1 (EP300 interacting inhibitor of differentiation 1)
- MGAT2 (alpha-1,6-mannosyl-glycoprotein 2-beta-N-acetylglucosaminyltransferase)
- PPIF (peptidylprolyl isomerase F)
- RAB21 (RAB21, member RAS oncogene family)
- PTPRK (protein tyrosine phosphatase receptor type K)
- THEM6 (thioesterase superfamily member 6)
- WIPF2 (WAS/WASL interacting protein family member 2)
- CDK6 (cyclin dependent kinase 6)
- PRKAA2 (protein kinase AMP-activated catalytic subunit alpha 2)
- CRTAP (cartilage associated protein)
- TSEN54 (tRNA splicing endonuclease subunit 54)
- SPTAN1 (spectrin alpha, non-erythrocytic 1)
